Organism: Mus musculus
Source: Rat Genome Database disease ontology annotations
Evidence codes: IAGP association of genotype and phenotype; ISO sequence orthology

Genes annotated directly (1):
- Cacna1c (calcium channel, voltage-dependent, L type, alpha 1C subunit): IAGP from MouseDO; ISO from OMIM; ISO from ClinVar PMID:10343407; 2 more

Disease: Timothy syndrome
A syndrome characterized by cardiac, hand/foot, facial, and neurodevelopmental features that has material basis in heterozygous mutation in the CACNA1C gene on chromosome 12p13.33. The two forms are type 1 (classic) and type 2, a rare form that has material basis in mutations in a transcript variant of the CACNA1C gene.
Identifier: DOID:0060173
Synonyms: long QT syndrome with syndactyly; TS
Parent terms: is a autosomal dominant disease; is a syndactyly; is a autistic disorder; is a long QT syndrome
